Organism: Macaca mulatta
Source: Gene Ontology annotations
Aspect: biological process
Evidence codes: IEA electronic annotation

Genes annotated directly (1):
- P2RY1 (purinergic receptor P2Y1): involved in, IEA

Further genes annotated to more specific terms (11):
KBTBD13, ATP1B1, GSN, P2RX4, KCNJ2, SOD1, INS, PRKG1, PIK3CA, ATP2A1, RGS2

GO term: relaxation of muscle
A process in which the extent of muscle contraction is reduced. Muscle relaxation can involve a number of processes including the removal of calcium from the cytoplasm to the sarcoplasmic reticulum lumen through the action of Ca2+ ATPases. In some muscles, calcium-independent pathways also play a role in muscle relaxation by decreasing the phosphorylation state of myosin light chain.
Identifier: GO:0090075
Parent terms: is a muscle system process
Child terms with annotated genes: relaxation of smooth muscle (4); relaxation of cardiac muscle (6); relaxation of skeletal muscle (3)
